Organism: Mus musculus
Source: MSigDB 2026.2.Mm, Mammalian Phenotype Ontology

Members (486):
Glb1 Vav1 Ccl21a Sit1 Ewsr1 Dsg3 Card11 Spen Tac4 Erg Cbfb Il6st Myc Polg Prkcq Tdrd3 Klf13 Runx3 Il15 Ifng Bcl11a Carm1 Kitl Avpr1a Itgb2
Tnfrsf11a Smad3 Cd3e Ifngr2 Il5ra Sox4 Dlk1 Il17ra Cd4 Traf6 Cd19 Dck Ercc6l2 Cyren Il6 Cr2 Tyk2 Fbxo7 Cd81 Cd3d Themis Gata3 Rigi Bad Trp53
Gm36723 Pax5 Mre11a Gfi1 Traf3ip2 Tox2 Gon4l Tox Dclre1c Igkc Cxcr4 Nfkbid Pgap3 Ncor1 Rela Lta Pdia6 Nod2 Syk Rev3l Tet2 Ptprc Cd1d1 Ptger1 Bmi1
Spib Igll1 Tcf7 Ptgs2 Birc3 Ar Mapk8 Pole3 Inpp5d Aicda Ifngr1 Rel Nfkb2 Tnfsf13 Kit Prkcd Rev1 Map3k14 Agtpbp1 Tnfsf12 Pcna Runx1 Lat Ptcra Ncaph2
Cux1 Skint1 Akap13 Fasl Lyl1 Mcm4 Fzd9 Itk Psmb11 Cd3g Primpol Htra2 Immp2l Rnf8 Polq Ern1 Pik3cg Hnrnpll Zap70 Marchf1 Mdm2 Sting1 Mmp19 Zc3h12c Tnfsf10
Il27 Cbl Sh2d1a Clec4n Cd8b1 Mtor Hoxc4 Pcsk1 Cd74 Sfn Cd22 Ctsd St14 Zfp335 Crlf2 Mtss1 Pik3ap1 Tsc22d3 Il21r Blnk Nudcd3 Fnip1 Asxl1 Icosl Slx4
Arpc1b Pla2g6 Mir155 Atp11c Cyld Prkch Fyn Sesn1 Bcl2l11 Batf Maml1 Foxp1 Lmbr1l Npy1r Mapk9 Lyn Ctla4 Bcl10 Ifnb1 Sh3bp2 Pfdn1 Flt3 Gmds Cttnbp2 Il21
Traf3ip3 Cd79a Tespa1 Tnfsf11 Stat4 Nfatc1 Hivep3 Arhgap17 Arid5b Sh2b2 Swap70 Lrfn2 Ptprj Stk4 Fam72a Il4 Irf8 Cd83 Unc93b1 Msi2 Tcf3 H2-DMa Cd24a Ets1 1700016L21Rik
Pkn1 Tnfsf13b Ccnb2 Itpkb Sppl2a Serpini2 Snai2 Ptpn2 Gnrh1 Ccnd3 Nlk Fcamr Was Tfap4 Elf4 S1pr1 Ncoa3 Rsad2 Satb1 C3ar1 Nckap1l Mcl1 Rpl22 Traf2 E2f1
Twsg1 Kmt2e Arid3a Ccr9 Tnfrsf13b Phc1 Cdkn2a Mgat2 Lig4 Cacnb4 Vpreb1a Rif1 Gadd45b Bhlhe40 Jak1 Iglc1 Jag2 Tpp2 Lrrc8a Zbtb7a Arl4d Aff1 Cd7 Dnajc11 Cd59a
Ruvbl2 Gadd45g Tcf4 Vav2 Cog6 Ighg2c Ikbkb Il2 Rc3h1 Parl Ccr6 Il13 Hax1 Ppic Nhej1 Kmt2a Tusc2 Tcf12 Zbtb1 Tshr Cd5l Socs1 Tle4 Ltb Lck
Gpr15 Tap1 Asah1 Irf1 Ackr4 Bcl6 Cbx2 Foxp3 Btk Jak3 Pknox1 Tbx21 Ccr7 Cd72 Rag2 Trbv13-2 Cdk6 Cd37 Stat6 Wbp1l Cish Rragc Cyrib Clptm1l Ikzf3
Abl1 Gadd45a E2f2 Ciita Il2rb Paxx Zc3h12a Poll Myb Trp53bp1 Arhgap45 Cd40lg Pole4 Nfil3 Bst1 Cd274 Tnfrsf25 Pou2af1 Irak3 Gcnt1 Mapk14 Ebf1 Stat5b Dock10 Slc39a3
Dock2 Zfp574 Hsd17b11 Prkdc Esr1 Exo1 Cd69 Msh2 Id3 Phf20 Pnp Spns2 Rorc Siglecg Igha Pik3r1 Adgrg3 Smad7 S1pr5 Sp3 Pou2f2 Slc19a1 Pclaf Son Aplf
Elf1 Kat6a Fas Rarres1 Picalm Pepd Rftn1 Plcg2 Elk4 Bhlhe41 Ercc1 Il7 Cxcl12 Niban3 Mdc1 Esr2 Lsp1 Kctd9 Psme3 Rgs13 Cd247 Cdh17 Eps15 Xrcc5 Zfp35
Cadm1 Foxn1 Dnmt3b Icos Sash3 Lama2 Def6 Clta Skp2 Ikzf1 Dbr1 Bach2 Rnf168 Lpxn Fes Kdelr1 Malt1 St6gal1 Plpp6 Flt3l Polm Sirt6 Mzb1 Cd28 Bmf
H2ax Hells Dock8 Il23r Stat2 Cd36 Zbtb7b Ung Bmal1 Nfkbia Cd8a Klhl6 Bcl11b Rag1 Pgm3 Gimap5 Fli1 Ptpn22 Tdp2 Pax1 Nfkb1 Ighg1 Sla Ppp3cb Fos
Map4k3 Col10a1 Il2rg Bcl2 Tbata Notch1 Zeb1 Cxcr2 Il18bp Cd5 Tslp Klrk1 Atm Slc1a5 Il11ra1 Ptpn9 H2-Ab1 Spi1 Tnfrsf13c Bcl3 Snrnp40 Sema4a Tnf Pfas E2f4
Gpr174 Tnfrsf11b Samd3 Cbfa2t3 Ms4a1 Ptpn6 Il7r Sh2b3 Grap2 Polb Havcr1 Shld1 Pik3cd Stat1 Wipf1 Cd79b Ctsl Stk17b Lcp2 Duoxa2 Traf3 Rassf5 Irf4 Nqo2 Ctse
Mir146 Rasgrp1 Sgpl1 Copa Rad50 Xrcc6 Nfkbie Gt(ROSA)26Sor Pms2 Rhoh Ighm

Gene list: MP_ABNORMAL_LYMPHOPOIESIS
atypical formation of lymphocytes and plasma cells from lymphoid stem cells which develop from the pluripotent hematopoietic stem cells in the bone marrow; lymphoid stem cells differentiate into T-lymphocytes; B-lymphocytes; plasma cells; or NK-cells (natural killer cells), depending on the organ or tissues to which they migrate
Exact source: MP:0002401
